Organism: Candida tropicalis MYA-3404
Source: Gene Ontology annotations
Aspect: biological process
Evidence codes: IEA electronic annotation

Genes annotated directly: acts upstream of or within, IEA (14):
CBK1 CDC24 CDC42 CNH1 FKH2 MYO2 SNF5 SRV2 SSU81 SWE1 TOA2 TPK1 TPK2 UBI4

Further genes annotated to more specific terms (7):
ARL1, CAG1, LAC1, LAG1, MFALPHA, PAN1, STE4

GO term: cell morphogenesis
The developmental process in which the size or shape of a cell is generated and organized.
Identifier: GO:0000902
Synonyms: cellular morphogenesis
Parent terms: is a anatomical structure morphogenesis
Child terms with annotated genes: cell morphogenesis involved in conjugation with cellular fusion (3); unidimensional cell growth (4)
